GO term: G-protein beta/gamma-subunit complex binding
Species: Canis lupus familiaris
Database: Gene Ontology annotations
Description: Binding to a complex of G-protein beta/gamma subunits.
Identifier: GO:0031683
Parent terms: is a protein-containing complex binding
Aspect: molecular function
Evidence codes: IEA electronic annotation

Genes annotated directly: enables, IEA (17):
CETN4, GNAQ, GNA11, GNA15, GNA12, GNAO1, GNA14, GNAT2, GNAL, GNAT3, GNAZ, GNAI1, GNAT1, GNAI3, GNAI2, GNAS, GNA13
